# PCI4B

Organism: Homo sapiens
Source: Harmonizome dataset DepMap CRISPR Gene Dependency
Set type: cell line
Association: gene-cell line associations by sensitivity of cell line to gene knockdown
Measurement: relative cell proliferation

Larynx Squamous Cell Carcinoma cell line (Cancer Dependency Map)

Genes (663):
BAZ2B, CNN3, SPDYA, KYAT3, LRRC8C, ZCCHC14, RWDD3, TGFBR3, PALMD, HFM1, IRAK4, EDDM3B, BBS12, RTCA, C1orf146, DPP4, UGT2B4, TOGARAM2, TRPC4AP, HBB, ATP6V1E2, LRRC8B, SANBR, LGMN, TLCD4,
ABCG5, GSTM5, EPHX4, AMIGO1, CCDC81, GCLM, GKN2, FUT1, ZNF239, COPS7A, PLPPR4, NCEH1, PLK2, IL31RA, EVI5, DORIP1, NPHS2, GSAP, VCAM1, GPD1, RAD51AP1, REP15, PRRT4, PSD3, RSPO2,
PTBP2, MSH6, ZNF772, POLB, M1AP, PI3, SLC35C1, DYNC2LI1, LIMCH1, HAAO, WDPCP, GMDS, CCN6, CD2, PSME4, ERICH6B, IL17RD, PSG3, ABCA4, THADA, TMEM68, VAMP5, LRIT3, ATXN7L2, REG4,
AP2A1, MT4, FNDC7, LYPD6B, GBP5, AGL, C2orf78, SPPL3, N4BP1, ANGEL1, MYL12B, PFN2, CNTD1, S100A10, MMAA, BMP10, ACKR2, GBP2, COL11A1, AZI2, ERV3-1, METTL9, HYAL4, GUCA2B, HEATR9,
SYPL2, SIX3, CST11, GLYATL1, GJA10, DBT, TMPRSS11B, CLXN, ZCCHC7, TLR9, EPB41L2, G0S2, GBP6, FAM161A, GNAT3, ARL9, CCDC181, ACTG2, PRR14L, TP53BP1, TAS2R9, ETV4, ARL6IP1, TMED5, PTGR2,
MSH2, SYCP1, TRAF3IP3, MAN2B1, LRIT1, MTF2, MXD1, AGGF1, ZNF502, RASAL2, INSL5, SEC14L1, RNF24, HEXB, NRXN1, A1CF, ERCC6, UACA, ALDH1A2, BCL2L12, LRIF1, VAV3, RPL39L, TIA1, ART5,
AFTPH, IL38, NSUN7, PLB1, SLC44A3, TRIM59, LIPF, KRT3, MAB21L3, ZDHHC13, TEX47, OCM2, ELAPOR1, TMEM267, CAPS2, RTKN, BCL2L15, FLOT2, RRP1B, PKP4, BCAR3, LRTM1, KRT82, HAL, G6PC2,
S1PR1, SORT1, IGFL4, MAPK8, KRTAP23-1, FABP3, CAP2, CD1B, PIN1, PIGL, TYW1, GBP1, SLCO1C1, CP, ATP6V1B1, PCP4L1, UBL4B, AIPL1, ANXA4, ELMOD3, BMERB1, TACR1, CCL1, LRRC36, CLHC1,
UBXN6, BCL7C, BTBD8, ARMH4, GSTM3, GDF2, CYP19A1, ENTPD1, ANKRD40, DIPK1A, GCNT4, GNAI3, PPP2R5E, WDR47, GFI1, RNF122, REG1A, CPM, DDX43, KCNB2, PDK1, SCAND3, IGFN1, CCDC38, CCDC90B,
LARP7, ACADL, DOK1, PTAFR, CCNI, HR, TSPYL6, CAPZA1, SLC6A4, RASGEF1A, NCKAP5L, TNFSF12, TBC1D21, C11orf52, FBXO41, TLR1, IL36RN, GNB5, ZNF326, HNRNPH3, KIAA0586, GOSR1, AP3M1, EXTL2, PCARE,
TCN1, ATP12A, TCEANC2, F3, SLC10A4, PLAU, IL4, C14orf119, SHLD1, B3GALNT1, PPBP, RHOC, CATSPERB, GPR161, KCNK12, ZDHHC4, MOGS, TMEM9, PLPPR5, ZNF644, BLMH, PRDM5, MOGAT3, PARP11, TNFSF13,
CAPG, MUSK, AMPD1, PCDHA1, MTA3, ZCCHC17, PLA2G4E, CTNNA2, ARHGAP29, RUFY2, CAVIN2, FAM217A, BARHL2, ATP8A1, G3BP1, IFI6, EDF1, ELSPBP1, RESP18, ARL15, ADISSP, CDC14A, ZNF555, HPX, ORMDL3,
ATP6V0E1, MMP14, GRN, CAMTA2, KTN1, UCHL1, CD63, ANGPTL1, MYZAP, DUS3L, OLFM2, AP3S1, SLC35G1, SLC13A2, WNK3, PIGC, PDZK1IP1, NEK5, CCDC97, CA14, PITHD1, TET3, SNX7, PCDH8, IL18RAP,
MAP1LC3B2, PEX11A, ASAH1, STAP1, SERPINB2, GNAT2, MICAL1, MAN2C1, WDR72, SPMIP10, TBX15, PPP2R2B, UBE2G1, CRLF3, SLC1A4, HNRNPF, SLC22A15, RASL10B, SLC12A5, DQX1, ZFYVE27, OXGR1, SREBF2, ZNF148, RALBP1,
PLEKHG4, FRMD5, DSEL, GTSF1, ZNF576, FCHO2, TDRD10, KRTAP19-6, CD244, TEX55, B4GALT2, GPR88, SMYD5, ALDH1B1, AFG1L, RNF212B, GPR173, GNAT1, ENOX1, TNFSF18, SNX30, ANKRD45, CDC42SE2, GBP4, C5orf15,
C4BPB, CEACAM4, TENT4B, PRR9, TMEM230, HENMT1, OVGP1, TMEM72, GHDC, CCDC88A, ABCD3, DSTN, RNF182, SLC22A25, SLC25A30, TMOD2, ZNF32, PICALM, LIN9, ANKRD13B, NIT2, ORC2, CEP68, PIGU, CERS1,
RNF183, PUS10, CIMIP1, SCGB1D2, SLC13A1, PLA2G4C, EPB41L5, SLC3A1, SSX7, GNB3, STAU1, EPS8L3, GHITM, KRTAP19-7, ST3GAL1, CYP3A5, DCD, NEURL4, METAP1D, MLLT6, ACOT13, SPAM1, MAMDC4, ILDR1, CCDC51,
CNGA1, ALKAL1, NAA60, ASB3, CHCHD7, MYO7B, TYRO3, TMEM232, SLC19A2, LRRTM1, AAAS, CARD9, TRAF3, NOSIP, RNASE4, CSRP3, PPP4R3B, PPP1R1C, KRT14, PIAS3, CACYBP, GCNT3, SLC25A14, ACADVL, UGT2B17,
PLA2G2A, EGR4, GPR160, EMCN, ST3GAL2, TANC1, ERCC6L, FAM25A, BOLA3, ZNF285, SLC25A31, TSSK3, PLAUR, HSD3B1, TOM1L2, GJB2, CLEC9A, ARHGEF4, C12orf75, CKAP2L, PRG3, ATP2A1, LCN2, TRIM45, DYRK3,
THBS3, ATP6V0A1, TTR, TAX1BP1, ADHFE1, EYS, PRDM12, SLC2A4, PHLDB2, FAM47E, EML6, TBC1D1, YWHAG, SMOX, KLHL10, TMEM248, ISX, GSTM2, VDAC2, PGLYRP3, ADAM11, PPIB, C3orf18, NFASC, RLIM,
SLC25A53, EPGN, NUFIP2, LTF, PARP14, KRTCAP2, ADCY2, SLFNL1, ETFA, PDIA5, DPY19L4, NLGN2, MATR3, RND1, VTCN1, PYY, RBP3, ZSCAN31, FAM209B, RSPRY1, SOCS3, SYT2, TRMT10B, ZNF267, DCAF8,
SAMD8, INIP, CCKBR, C1orf162, ZNF433, DENND6A, KCNG4, UTP14C, PLXDC2, SOCS5, CYP11A1, PTPRG, CCDC28B, TTC31, ZNF366, POU6F1, DERL1, MAGEA1, IL5, MDH1B, NMI, IL37, CRLF1, ZNF789, IQSEC2,
OTUD5, GABARAP, PPDPF, PIGT, NSMCE4A, TMEM126B, PDE11A, SPEM1, SLC12A3, NPVF, DDA1, ODAM, ENTR1, SERGEF, LGALS9, LMBR1L, AQP3, CBS, ATP5MC2, EFNB3, CCDC146, MEI4, POLK, B3GALT4, HYKK,
KLF17, FAM227B, GPRC5D, KRTAP13-4, HRH3, EFEMP2, C1orf54, ENPP2, NUSAP1, PRADC1, ADH6, ZNF782, DHRS11, HSD3B2, LYRM2, DUXA, C4orf17, MPDU1, RNPEP, DOLPP1, CACNA2D2, STAMBPL1, SAMD9L, PCBD2, ELAVL1,
SNAI3, NCR3LG1, CYB5B, GPA33, TMT1A, SUOX, TSPAN11, KHDC4, GKN1, RAMP3, HDAC9, ZSWIM2, WDR87, ADCY10, CASQ2, ZWILCH, WDR6, NCOA4, SLC6A17, LRRC8A, TMEM138, LSMEM1, MITD1, USP34, DNAJC7,
ELL2, CHODL, STXBP2, COG7, ATAD1, SMIM19, NOL4L, NIPAL1, ANG, PPP4R4, MGAT4C, SPNS1, PODXL2, RAB5C, GCNA, MIX23, ITGA1, ESCO2, TRIM14, SMUG1, PIP4P2, TAL1, PECR, ZNF385A, SERPINA7,
PTDSS1, NUP35, TEX261, SLC5A10, PRR27, NRP1, PERP, TRMT13, ZNF404, GPR61, GPR119, SLAMF1, RASGRP2

Link: https://depmap.org/portal/cell_line/ACH-002297
